Organism: Homo sapiens
Source: miEAA, GO Annotations indirect mature

microRNAs (15):
- hsa-miR-3162-3p
- hsa-miR-4477b
- hsa-miR-4475
- hsa-miR-324-5p
- hsa-miR-6892-5p
- hsa-miR-140-3p
- hsa-miR-125b-5p
- hsa-miR-6883-3p
- hsa-miR-6507-3p
- hsa-miR-4684-5p
- hsa-miR-942-5p
- hsa-miR-7845-5p
- hsa-miR-4301
- hsa-miR-7856-5p
- hsa-miR-3156-3p

microRNA set: cardiac muscle thin filament assembly (GO:0071691)
